CD163 (Homo sapiens): relations recorded in curated interaction databases

CD163 interacts with ATP4A (BioGRID) [PMID 17255364]; CSNK2B (BioGRID/HPRD) [PMID 11298324]; FCGR1A (IntAct/BioGRID) [PMID 32296183]; FN1 (IntAct) [PMID 22309204]; HOXA1 (IntAct/BioGRID) [PMID 21653829]; HP (HPRD) [PMID 11854028]; MYH9 (HPRD) [PMID 15479433]; PRKCA (HPRD) [PMID 11298324]; UCHL1 (BioGRID) [PMID 32120844]; VTN (IntAct) [PMID 22309204].